Organism: Homo sapiens
Source: Enrichr library Rummagene signatures
Set type: gene sets mined from supplementary tables of open-access papers
Resource: https://rummagene.com/

Labelled up (419):
IL27 CCNG1 SPRN HSF2 RSL1D1 ACO1 WDR75 PIGK GJC2 PDCL APBA2 PTS UQCRFS1P1 CCL11 STAM DSTN MPHOSPH6 RBM7 RPS24 USP34 UQCRFS1 HDLBP ZNF25 PPTC7 NUP155
LTB EXOC2 DCPH1 TJP1 GPC4 IFNE OR8H2 USPL1 CLTC ROCK1 LGR4 CCT6B MFN1 CRYGN VPS8 TFRC WSB2 MTPAP OR5L2 KIR3DS1 WDR1 UBL3 GALNT2 EIF4ENIF1 APLN
CLPX NSD1 PRCP CNP KIR2DP1 MFF OTUD1 GANC UBE2N FBXO21 PDE6D PRAP1 TRIM42 KIR2DL2 PKDREJ PEBP4 HNRNPA0 MAP4K3 WDR26 PARVA DEFB103A ERLEC1 UGP2 GANAB ERG28
FBXO33 WASHC3 ARHGAP9 SCPEP1 OR10H3 TBC1D22A PABIR1 USP8 OR52E8 SH3BGRL SLA EXOSC7 PTPN4 STAM2 NDUFA1 RDH16 TMEM184C GZMH TNFRSF10B PCDHGA9 DEFB103B CENPC STRN3 KIF5B CNR2
RRAS2 SMIM11 LTA4H CLK1 SMAD4 PPP2CA SMG1 BIRC8 CPA5 WASHC4 RPN1 USP6NL RAE1 FTO WSB1 PSMG3 NR2E1 CEPT1 ITM2C AP2A1 KIR2DL1 TEN1 CMIP RPL15 YES1
PRKRA ANKRD63 MT-CO3 PPP2R2A MPC2 KATNA1 ARRDC4 ACTR3 CDYL PRSS38 CALM2 PDGFRL RASD1 CASP9 NDUFS1 FOS CENPQ SMCO1 TXNDC17 OR52E6 CCNB1 GDAP1 CPSF3 XPR1 IL12RB1
ADH5 RAB18 SAP18 ADAM9 MYLK2 POU5F1 DCN SPEM1 CPAP CMA1 GIPC3 MED26 SPAST OR5M8 COMMD8 ENPP2 LATS2 RAP2C SLC7A14 DDHD1 ABCD3 BCAS2 EIF4G2 APMAP ADRA1A
TCF12 BMI1 UBR2 SAAL1 RPL32 ARFGEF2 SART3 WFIKKN2 UBE2NL UBE2E3 BBX TCP10L FCRLB ABITRAM S100A7P3 OR10P1 TOP1 SPRED1 ARF4 ITIH6 CFL1 ANLN GPRC5D TNFRSF10D CPEB4
TTC13 TNFRSF9 POM121L12 SNX2 OR8H3 KRT33A LLPH ADIPOR1 TPBG ARHGAP5 CRNKL1 RBM44 TMPRSS4 OR5L1 CDK8 CYP17A1 OR13D1 CSTF1 TP53BP1 PHKB KIR3DL2 KIR2DL5A KIR3DL1 KDELR1 SRP54
UTP6 OLFML1 LRRC19 LSM12 MAP3K2 POLR1A NDUFB3 ATL2 RNGTT KIR2DS3 MPZ KIDINS220 GPR17 BIRC7 PARK7 PTPRF CWC27 TMEM236 RMC1 CRIPT ZDHHC13 HSPB3 ACTR5 PDK2 KDM5B
ARHGAP11A PBK HEXB RPF2 ZCCHC9 ENTPD3 CT55 GPR146 ATP6V1A SRSF10 NLRP5 KIR2DS1 TNFRSF10A ARL5A DCAF7 ISLR PAX4 PARD3 NAA25 SOCS5 UBL5 SNX9 CD14 SNU13 POU5F1B
CCDC92 FCER2 CMAS CNOT1 MRPS30 VPS26A AMTN ASH1L NMT2 TTC17 ZNF683 AATF KIR2DS2 KIF23 CEBPG PDLIM7 BBS7 LRRC75A NR4A3 NOS2 PI4K2A ZNF853 UBE2W OR7A2P MORF4L1
RAPGEF2 MFAP5 MYDGF ABCB6 KIR2DL4 DNAJC24 CHST8 AIFM1 OR10H4 DHX32 MAPK6 KIR2DL5B NPC2 KLC1 SSTR4 TARS3 USP16 GCSAM B4GALT1 NCOA3 TNFRSF10C KRABD3 KIR2DL3 MAGT1 MATCAP2
MAD2L1 LARP4 DYNC1LI1 PPA1 RNF11 CMTM1 LPXN PIGH KIR2DS5 OR8H1 CYP2B6 UBE3B GIPC2 MYL12B RRAGC MGARP ARL6IP1 ZMPSTE24 RBM26 ABCA5 VTN USP44 GABARAP SLC6A4 MYL12A
CTSH AKTIP SLC22A14 HPF1 FYTTD1 TMEM237 MTMR9 KIR2DS4 P2RX3 S100A7 TRIO BTBD8 PTP4A2 IL17C TBC1D12 STXBP3 MTM1 PSENEN LDB3 ABT1 KIR3DP1 KIR3DL3 PIK3R6 MSANTD2 ADH4
LANCL3 GZMB ARX BMS1 TIMM21 TMEM9B UHRF2 BSG KLKB1 PPP2R1A GABARAPL2 FICD RARS1 POLR2B TTC8 SYTL5 RBM48 ZDHHC17 PRDX3 MT-CO2 TSPAN31 PPP1R1A ZFC3H1 ZNF516 CCL13
ERH AK3 PPP2CB S100A7A GSK3A XIAP CMC2 CCL8 ZC3H15 ACER1 RABEPK FAR1 CNN2 SMU1 FBXO22 COMMD3-BMI1 SEC11C FOXJ3 BUB1

Set: PMC3887297-bjc2013698x4.xls-Supplementary Table S1-Supplemenraty Table S1 649 Genes Up-Regulated By PVT-1 Knockdown
Study: PMC3887297
